# RAB32

Organism: Homo sapiens
Source: Enrichr library BioPlex 2017
Set type: proteins that physically interact with the named protein or belong to its complex
Resource: http://bioplex.hms.harvard.edu/

Genes (11):
- CHM (CHM Rab escort protein)
- CHML (CHM like Rab escort protein)
- CLTCL1 (clathrin heavy chain like 1)
- FCGR3A (Fc gamma receptor IIIa)
- GDI1 (GDP dissociation inhibitor 1)
- GRPR (gastrin releasing peptide receptor)
- LPAR6 (lysophosphatidic acid receptor 6)
- RAB38 (RAB38, member RAS oncogene family)
- RABGGTA (Rab geranylgeranyltransferase subunit alpha)
- SLC22A6 (solute carrier family 22 member 6)
- SLC39A12 (solute carrier family 39 member 12)
